microRNA set: cholesterol biosynthetic process via desmosterol (GO:0033489)
Species: Mus musculus
Database: miEAA, GO Annotations indirect mature

microRNAs (5):
mmu-miR-149-5p, mmu-miR-17-5p, mmu-miR-362-5p, mmu-miR-758-3p, mmu-miR-9-5p
